ZNF444 (zinc finger protein 444)
Homo sapiens, ChEA3 tissue library, ovary

Content: genes co-expressed with the factor in samples of this tissue

Co-expressed genes (300):
NPRL3, PTOV1, GLI4, SNRNP70, FAAP20, TEDC1, HDAC10, BTBD2, ZNF628, MED16, GPR137, RABL6, TRABD, DGKZ, CEP131, ZNF580, ANAPC2, POLD1, VPS51, UBE2O, EPN1, DDX54, MAP2K2, ERF, FBXL19,
ZNF512B, NCOR2, ZSWIM9, LRSAM1, TMEM259, GET4, TMEM161A, MTG1, BRAT1, SNX8, NELFB, HSPBP1, PRR12, LRFN3, SOX12, DHX34, E4F1, CROCC, ARRDC1, MAP1S, TBC1D10B, C1orf159, RAI1, ARFGAP1, PPP1R37,
SURF6, CSK, ULK1, TLE5, ACAP3, WDR18, SCAMP4, RAB40C, FZR1, CCDC85C, HRAS, FKBP8, DMWD, DVL1, SH3GL1, KLHL25, ZFTRAF1, MAZ, RHBDD3, FASN, ARFRP1, ADRM1, BRF1, CDK11B, TBC1D17,
DMPK, AKAP8L, OGFR, MIB2, DENND4B, OGFOD2, HDAC5, THOP1, ZNF787, TRMT61A, RBM14, KIAA2013, TRIM28, FUS, MIGA2, CAPN10, PHRF1, CHPF, RAB11B, NPEPL1, FBXW5, CORO1B, DUS1L, ZNF446, CCDC124,
C19orf48P, CACTIN, RFNG, RNF126, CAMTA2, RNF44, IRF3, CHMP1A, GPS1, FAAP100, ZDHHC8, PIGQ, MAPK12, RMND5B, G6PC3, POLR3H, GTPBP6, SRM, SLC66A1, MLST8, RAD9A, DAPK3, GGA1, SCRN2, BCAR1,
NDOR1, GALNS, SGSM2, MCM5, AHDC1, TMEM175, AKT1S1, BCKDK, GIT1, BCL9L, TNK2, PUS1, KMT5C, ZNF598, RPL28, NEURL4, RNF26, LRRC14, CTU1, ZMIZ2, POLL, TRMT1, TMEM250, PIDD1, NAA60,
JMJD4, TELO2, DHX30, TOP3B, LRWD1, OGFOD3, SETD1A, SLC67A1, PNPLA2, PEX16, PRELID1, PTPN23, FIZ1, SPHK2, SBF1, LRRC45, TMEM201, METTL26, REXO1, LMF2, SELENOO, PLEKHM2, ASPNAT, SCRIB, MED24,
UBALD1, NCDN, SORBS3, MOB2, NUDT16L1, CHTF18, MAD1L1, IRF2BP1, ABCA2, CLPTM1, SAFB2, AP3D1, PTGES2, SREBF1, TAF1C, STK25, KLC2, TKFC, PPAN, ATP13A1, TIGD5, CSNK1D, SDF4, MRPL12, CASKIN2,
FAM193B, LONP1, MRPS34, MGAT4B, ARHGAP39, TP53I13, D2HGDH, MTA1, PRR7, NOSIP, FPGS, TRMT2A, NOP53, CD320, PDLIM7, IRAK1, KATNB1, CORO7, CTBP1, ATP13A2, TRAPPC12, NT5DC2, GATD3, DMAC2, EXOC3,
GPAA1, DOCK6, CIAO3, ADAMTSL2, SRCAP, PLXNB2, FBXL14, IPO4, EGFL7, TRAPPC14, WIZ, PWWP2B, RPL13, DVL3, UNKL, ZNF687, CHERP, LZTR1, NCLN, TAB1, AMDHD2, PRPF19, PTDSS2, RNH1, CLUH,
INPP5E, GRK2, NPDC1, RECQL4, QTRT1, PPP1R16A, ZNF316, IL17RC, DDX49, VEGFB, CIZ1, SF3A2, ORAI1, MYPOP, ASCC2, SLC38A10, PRKD2, PCNX3, LRP3, ABHD17A, PRKAR1B, KLHL26, TYSND1, SIX5, SPG7,
MBD3, HSF1, B4GALNT4, MRPS2, RABEP2, PLXNA1, TBCD, INTS1, UBAP1L, CD151, FBXL15, TONSL, PKN1, DBNL, ARHGDIA, ATAD3A, SGSH, NOC2L, ATG4D, CROCCP2, CLCN7, MTG2, TMEM129, AKT1, CPTP
